GO term: calcium-activated potassium channel activity
Species: Sus scrofa
Database: Gene Ontology annotations
Description: Enables the transmembrane transfer of a potassium cation by a channel that opens when a calcium cation has been bound by the channel complex or one of its constituent parts.
Identifier: GO:0015269
Parent terms: is a calcium-activated cation channel activity; is a potassium channel activity
Child terms with annotated genes: small conductance calcium-activated potassium channel activity (4); intermediate conductance calcium-activated potassium channel activity (1); large conductance calcium-activated potassium channel activity (1)
Aspect: molecular function
Evidence codes: IBA biological aspect of ancestor; IEA electronic annotation; ISS sequence or structural similarity

Genes annotated directly (2):
- KCNMA1 (potassium calcium-activated channel subfamily M alpha 1): enables, ISS
- PKD2L1 (polycystin 2 like 1, transient receptor potential cation channel): enables, IBA; IEA

Genes annotated directly: enables, IEA (8):
KCNMB1, KCNMB2, KCNMB3, KCNMB4, KCNN1, KCNN2, KCNN3, KCNN4
